alcoholic hepatitis
Homo sapiens, Rat Genome Database disease ontology annotations

INFLAMMATION of the LIVER due to ALCOHOL ABUSE. It is characterized by NECROSIS of HEPATOCYTES, infiltration by NEUTROPHILS, and deposit of MALLORY BODIES. Depending on its severity, the inflammatory lesion may be reversible or progress to LIVER CIRRHOSIS.

Identifier: DOID:12351
Synonyms: acute alcoholic hepatitis; acute alcoholic liver disease; chronic alcoholic hepatitis
Parent terms: is a alcohol-associated liver disease; is a hepatitis
Evidence codes: EXP inferred from experiment; IDA direct assay; IEP expression pattern; ISO sequence orthology

Genes annotated directly (42):
- CYP7A1 (cytochrome P450 family 7 subfamily A member 1): treatment, ISO PMID:27939985
- TLR4 (toll like receptor 4): treatment, ISO PMID:35733194
- DDR1 (discoidin domain receptor tyrosine kinase 1): disease progression, ISO PMID:33173221 | severity, IEP PMID:33173221
- BECN1 (beclin 1): ISO PMID:31090940
- PPARA (peroxisome proliferator activated receptor alpha): treatment, ISO PMID:27939985
- ATG7 (autophagy related 7): ISO PMID:31090940 | treatment, ISO PMID:36308627
- ALB (albumin): severity, IEP PMID:29369844
- CCL2 (C-C motif chemokine ligand 2): IEP PMID:24429361; ISO PMID:21826694 | severity, IEP PMID:10446112
- VWF (von Willebrand factor): IEP PMID:25715487; IEP PMID:31077821 | disease progression, IEP PMID:33954832 | severity, IDA PMID:33470708
- CCL5 (C-C motif chemokine ligand 5): EXP from CTD PMID:12586603 | treatment, ISO PMID:31258651
- SLC10A1 (solute carrier family 10 member 1): treatment, ISO PMID:27939985
- SREBF1 (sterol regulatory element binding transcription factor 1): treatment, ISO PMID:27939985
- NLRP3 (NLR family pyrin domain containing 3): treatment, ISO PMID:27939985
- IL13 (interleukin 13): ISO PMID:16698589
- AHR (aryl hydrocarbon receptor): IEP PMID:34082111
- MTOR (mechanistic target of rapamycin kinase): ISO PMID:31090940
- COL1A1 (collagen type I alpha 1 chain): IEP PMID:1670041
- LRP1 (LDL receptor related protein 1): ISO PMID:36187787
- SULT1E1 (sulfotransferase family 1E member 1): EXP from CTD PMID:26220752
- FAS (Fas cell surface death receptor): treatment, ISO PMID:27939985
- NQO1 (NAD(P)H quinone dehydrogenase 1): IEP PMID:34082111
- SELL (selectin L): ISO PMID:9835285 | treatment, IEP PMID:10782906
- CCL3 (C-C motif chemokine ligand 3): severity, IEP PMID:10446112
- NR1H4 (nuclear receptor subfamily 1 group H member 4): treatment, ISO PMID:27939985
- NFKBIA (NFKB inhibitor alpha): treatment, ISO PMID:27939985
- AKT1 (AKT serine/threonine kinase 1): IEP PMID:28089901
- SQSTM1 (sequestosome 1): ISO PMID:31090940 | treatment, ISO PMID:36308627
- NR0B2 (nuclear receptor subfamily 0 group B member 2): treatment, ISO PMID:27939985
- IL18 (interleukin 18): severity, IEP PMID:15566508
- IL6 (interleukin 6): treatment, ISO PMID:35733194
- STS (steroid sulfatase): EXP from CTD PMID:26220752
- FGF19 (fibroblast growth factor 19): treatment, ISO PMID:27939985
- NFKB1 (nuclear factor kappa B subunit 1): treatment, ISO PMID:27939985
- MIR155 (microRNA 155): ameliorates, ISO PMID:31090940
- CXCL8 (C-X-C motif chemokine ligand 8): EXP from CTD PMID:26220752
- TNF (tumor necrosis factor): EXP from CTD PMID:12586603 | treatment, ISO PMID:27939985; ISO PMID:35733194
- ATG3 (autophagy related 3): treatment, ISO PMID:36308627
- ABCB11 (ATP binding cassette subfamily B member 11): treatment, ISO PMID:27939985
- AGT (angiotensinogen): IEP PMID:17258719
- CPT1A (carnitine palmitoyltransferase 1A): treatment, ISO PMID:27939985
- ICAM1 (intercellular adhesion molecule 1): severity, IEP PMID:1347281
- APP (amyloid beta precursor protein): ISO PMID:36187787
